Protoplasmic astrocytoma
Homo sapiens, DisGeNET, curated associations

UMLS: C0334580
Class: Neoplastic Process

Associated genes (26):
- ACVR1 (activin A receptor type 1): score 0.30; CTD; 1 papers
- AR (androgen receptor): score 0.30; CTD; 1 papers
- BRAF (B-Raf proto-oncogene, serine/threonine kinase): score 0.30; CTD; 1 papers
- ESR1 (estrogen receptor 1): score 0.30; CTD; 1 papers
- ESR2 (estrogen receptor 2): score 0.30; CTD; 1 papers
- FGFR1 (fibroblast growth factor receptor 1): score 0.30; CTD; 1 papers
- HGF (hepatocyte growth factor): score 0.30; CTD; 1 papers
- HIF1A (hypoxia inducible factor 1 subunit alpha): score 0.30; CTD; 1 papers
- IDH2 (isocitrate dehydrogenase (NADP(+)) 2): score 0.30; ORPHANET; 6 papers
- KRAS (KRas proto-oncogene, GTPase): score 0.30; CTD; 1 papers
- MET (MET proto-oncogene, receptor tyrosine kinase): score 0.30; CTD; 1 papers
- MMP3 (matrix metallopeptidase 3): score 0.30; CTD; 1 papers
- MMP9 (matrix metallopeptidase 9): score 0.30; CTD; 1 papers
- NF1 (neurofibromin 1): score 0.30; CTD; 2 papers
- NOTCH1 (notch receptor 1): score 0.30; CTD; 1 papers
- NOTCH2 (notch receptor 2): score 0.30; CTD; 1 papers
- NTRK2 (neurotrophic receptor tyrosine kinase 2): score 0.30; CTD; 1 papers
- PTPN11 (protein tyrosine phosphatase non-receptor type 11): score 0.30; CTD; 1 papers
- NCOA3 (nuclear receptor coactivator 3): score 0.30; CTD; 1 papers
- LATS1 (large tumor suppressor kinase 1): score 0.30; CTD; 1 papers
- NDRG1 (N-myc downstream regulated 1): score 0.30; CTD; 1 papers
- DLL3 (delta like canonical Notch ligand 3): score 0.30; CTD; 1 papers
- HEY1 (hes related family bHLH transcription factor with YRPW motif 1): score 0.30; CTD; 1 papers
- HEY2 (hes related family bHLH transcription factor with YRPW motif 2): score 0.30; CTD; 1 papers
- LATS2 (large tumor suppressor kinase 2): score 0.30; CTD; 1 papers
- KIAA1549 (KIAA1549): score 0.30; CTD; 1 papers
